Organism: Homo sapiens
Source: Enrichr library ARCHS4 TFs Coexp
Set type: genes whose expression correlates most with the named gene across public RNA-seq samples
Resource: http://amp.pharm.mssm.edu/archs4

Genes (299):
GREM1, PRSS23, ITGB5, TRAM2, LAMA4, MYOF, AC093724.2, MXRA8, AC005229.7, COL4A2, TNFRSF10D, CYB5R3, POSTN, VWF, EFEMP2, CAPN2, MT1E, COL6A3, TEAD3, LTBP1, PALM2AKAP2, STC2, GDF6, CCL14, MXRA7,
COL5A2, AC073465.3, LAMB1, DAPK3, PDGFRB, SELENOM, SOX18, LOXL2, FERMT2, EXT1, FBN1, COL5A1, ARSJ, KANK2, EHD2, HTR1B, GLIPR1, PRRX1, AMIGO2, CHST3, FLNC, ADGRA2, MFGE8, TGFBI, TNFRSF12A,
OSMR, ARHGDIA, COL8A1, SH3RF3, IKBIP, CD151, WWTR1, AMOTL2, DNAJB4, P3H3, ELN, EPHA2, TPM2, ZNF469, NIBAN2, RRAS, FZD2, ADAMTS1, PALLD, FHL2, EPS8, CDH13, MYO1C, KDELR2, RP11-438P9.2,
SLC39A13, LOXL1, FGFRL1, ROBO4, HDLBP, CTHRC1, LMNA, SLC20A1, SELENON, CTD-2410N18.1, TIMP2, CDC42EP3, PFKP, MMP14, RPS6KA2, EFEMP1, LRRC32, P3H1, FBLIM1, STARD13, AFAP1, ITGB1, TAX1BP3, GAS2L1, IGFBP7,
SPOCK1, CKAP4, CD109, SCARA3, CSRP1, FN1, ARHGEF17, TRIP6, RAI14, APCDD1L, VEGFC, MMP2, MCFD2, TMEM214, ABL1, SERPINE1, FSTL1, HSPG2, PTPN14, SYNJ2, OXTR, ADAMTS12, BMP1, ITGA3, PLOD1,
FKBP9, SUSD5, RHOC, DLC1, CLIC4, SMTN, ADCY4, PCDHGB5, VASN, FOXL1, CCND1, SLC12A4, FOXD1, PDLIM4, SEC24D, JCAD, PVR, KDELR3, ITPRIP, GPC1, COLGALT1, SHC1, FLNA, SURF4, ACTN1,
LAMC1, MT2A, SEPTIN10, ITGAV, CDC42EP1, IFNWP19, CDH11, C11orf24, FGF5, COPZ2, CHSY3, NID2, GPX8, ADAMTSL1, NID1, BGN, SPOCD1, MEDAG, HTRA1, GALNT2, NTN4, ITGBL1, CORO1C, DKK3, ACAN,
CALU, COL1A1, CCDC80, SLC39A7, MCAM, UBTD1, PCOLCE, FRMD6, ADAMTS2, ANKRD52, TIMP3, PTX3, FSTL3, NGF, VIM, UAP1, FOSL1, PXDC1, ARHGAP23, DDR2, ACTN4, SRPX, RAB11FIP5, LAMB2, CD59,
ECSCR, MRC2, SSR3, WDR1, PLAC9, CHPF, ADAM9, EMILIN1, ITGA11, PDCD1LG2, SSC5D, LASP1, PXDN, SYDE1, COL6A1, FAM43A, LOX, THBS2, MICAL2, TMEM184B, ZYX, CD248, RP11-537E18.1, VCL, CREB3L1,
RCN3, POFUT2, SMURF2, TUBB6, GAS6, ANGPTL4, HEG1, LGALS1, CCN1, INHBA, MARVELD1, PDLIM7, SH3GL1, FAM114A1, PARVA, GNG12, IL11, SEC61A1, ITGA5, ENG, CAV1, PLOD3, TGFB1I1, PROCR, COL6A2,
RRBP1, FKBP10, CAV2, ANXA5, GLIS1, SNAI2, CRIM1, CCN2, ABI3BP, LTBP2, PHLDA2, LMO7, CYTH3, CTD-3148I10.9, KIRREL1, PEAR1, CALD1, THBS1, COL1A2, HHIP, ECE1, SCARF2, SIX2, NDST1, BDNF,
ADAMTS7, SERPINH1, MYH9, TAGLN, IGFBP4, BCAR1, GALNT10, RHBDF1, WNT5B, NT5E, CSPG4, NT5DC2, CLMP, MSRB3, AKAP12, MARCHF4, ANXA2, SPARC, COL4A1, TPM4, MYL9, LIF, PLOD2, SH3BP4

Gene set: FOXC2 human tf ARCHS4 coexpression
